Disease: motor peripheral neuropathy
Species: Xenopus tropicalis
Database: Alliance of Genome Resources disease annotations
Description: A neuropathy that is characterized by inflammation or degeneration of the peripheral motor nerves.
Identifier: DOID:2477
Synonyms: hereditary motor and sensory neuropathies; hereditary motor and sensory neuropathy; HMSN; HSMN; HSMN - hereditary sensory and motor neuropathy; neuropathic muscular atrophy
Parent terms: is a neuropathy; is a Nervous System Heredodegenerative Disorders
Child terms with annotated genes: Alstrom syndrome (1); hereditary neuropathy with liability to pressure palsies (1); autosomal recessive sensory neuropathy with spastic paraplegia (1); autosomal dominant distal hereditary motor neuronopathy 7 (1); sensory ataxic neuropathy, dysarthria, and ophthalmoparesis (1); Refsum disease (2); Charcot-Marie-Tooth disease (113); hereditary spastic paraplegia (130); Giant Axonal Neuropathy (2)
Evidence codes: IEA electronic annotation

Associated genes (6):
- egr2 (early growth response 2): implicated via orthology, IEA based on EGR2 (Hsa)
- stmn2 (stathmin 2): implicated via orthology, IEA based on Stmn2 (Mmu)
- slc12a6 (solute carrier family 12 member 6): implicated via orthology, IEA based on Slc12a6 (Mmu)
- tfg (trafficking from ER to golgi regulator): implicated via orthology, IEA based on TFG (Hsa)
- arhgef10 (Rho guanine nucleotide exchange factor 10): implicated via orthology, IEA based on ARHGEF10 (Hsa)
- slc5a6 (solute carrier family 5 (sodium/multivitamin and iodide cotransporter), member 6): implicated via orthology, IEA based on SLC5A6 (Hsa)

Further genes annotated to more specific terms (242):
aars1, aars2, abhd16a, afg3l2, aifm1, aldh18a1, alms1, als2, amfr, ampd2, ap4b1, ap4e1, ap4m1, ap4s1, arhgap19, arl6ip1, atl1, atl2, atl3, atp12al, atp13a2, atp13a3, atp13a4, atp13a5, atp13a5l,
atp13al, atp1a1, atp1a2, atp1a3, atp4a, atp5mc2, atp5mc3, b4galnt1, bag3, borcs7, bscl2, c4h19orf12, cadm3, capn1, capn10l, capn11, capn13, capn14, capn2, capn3, capn8, capn8.3, capn8.5, capn8.6, capn9,
cct5, cfap276, cox18, cox6a1, cox6a2, cpt1al, cryaa, cryab, cyp2u1, cyp7b1, dars2, dcaf8, ddhd1, ddhd2, dhtkd1, dnm1l, dnm2, dstyk, dync2h1, entpd1, erlin1, erlin2, fa2h, fars2, fbln5,
fgd1, fgd3, fgd4, fgd6, fhdc1, ficd, fig4, gan, gars1, gba2, gbf1, gdap1, gdap1l1, gjb1, gjc2, gnb4, gstt1, hars1, hars2, hk1, hpdl, hsp30d, hsp30e, hspb1, hspb2,
hspb8, hspd1, iba57, ighmbp2, inf2, insc, itpr3, jag1, jph1, kars1, kif1a, kif1b, kif1c, kif20a, kif5a, kif5b, kif5c, kpna3, l1cam, l2hgdh, litaf, lmna, LOC100489058, LOC100489883, LOC100494817,
LOC100494846, LOC100495980, LOC100496216, LOC101730581, LOC101731584, LOC108647647, LOC116406486, lrsam1, mag, mars1, mars2, mfn1, mfn2, MGC108429, mme, morc2, mpv17, mpz, mtm1, mtmr1, mtmr2, mtmr3, mtmr4, mtmr6, mtmr7,
mtmr8, mtmr9, mx1, naglu, nars1, ndrg1, nefh, nefl, nfasc, nfu1, nipa1, nipa2, nipal1, nipal4, nrcam, nrg1, nt5c2, opa3, pcyt2, pdk3, pdxk, phyh, pi4ka, plekhg5, plp1,
pmp2, pmp22, pnkp, pnpla6, pnpla7, polg, polr3b, prps1, prpsap1, prpsap2, prx, psmc4, rab7a, reep1, reep2, reep3, reep4, reep5, reep6, rnf170, rtn2, rtn3, rtn4, sbf1, sbf2,
sec23ip, selenoi, sgpl1, sh3tc2, slc1a4, slc25a46, slc33a1, slc5a7, snapc4, sod1, spart, spast, spg11, spg21, spg7, sptan1, sptssa, surf1, tbcb, tecpr2, tmem63c, tnfrsf11b, tomm70, trim2, trpm1,
trpm3, trpm7, trpv4, trpv4l, trpv4l.2, trpv4l.3, ubap1, uchl1, vamp1, vcp, vps37a, washc5, XB5892783, XB5953084, XB5960519, yars1, zfyve26
